Term: liver cirrhosis
Species: Homo sapiens
Database: DISEASES (Jensen lab), experiments channel; confidence from 1 to 5
Description: Liver disease in which the normal microcirculation, the gross vascular anatomy, and the hepatic architecture have been variably destroyed and altered with fibrous septa surrounding regenerated or regenerating parenchymal nodules.
Identifier: DOID:5082
Synonyms: cirrhosis; cirrhosis of liver; hepatic cirrhoses; Hepatic Cirrhosis; Hepatic Fibrosis; liver cirrhoses
Parent terms: is a liver disease; is a Fibrosis
Child terms with annotated genes: primary biliary cholangitis (261); alcoholic liver cirrhosis (45)
Further genes annotated only to more specific terms: 304

Genes annotated directly (4):
- C1orf141 (chromosome 1 open reading frame 141): confidence 2, TIGA
- C1orf53 (chromosome 1 open reading frame 53): confidence 1, TIGA
- LHX9 (LIM homeobox 9): confidence 1, TIGA
- UGT3A2 (UDP glycosyltransferase family 3 member A2): confidence 1, TIGA
